SERBP1
Homo sapiens, miEAA, miRTarBase mature

microRNAs (121):
- hsa-miR-548ae-3p
- hsa-miR-2054
- hsa-miR-6884-5p
- hsa-miR-4790-3p
- hsa-miR-8485
- hsa-miR-1275
- hsa-miR-146b-5p
- hsa-miR-505-3p
- hsa-miR-6799-5p
- hsa-miR-6512-5p
- hsa-let-7e-5p
- hsa-miR-652-3p
- hsa-miR-10a-5p
- hsa-miR-6134
- hsa-miR-3177-5p
- hsa-miR-211-3p
- hsa-miR-6511a-5p
- hsa-miR-485-5p
- hsa-miR-548bb-3p
- hsa-miR-548ah-3p
- hsa-miR-100-5p
- hsa-miR-3689d
- hsa-miR-548ap-3p
- hsa-miR-15a-5p
- hsa-miR-7847-3p
- hsa-miR-4501
- hsa-miR-497-5p
- hsa-miR-548n
- hsa-miR-329-3p
- hsa-miR-3942-5p
- hsa-miR-6732-3p
- hsa-miR-548ac
- hsa-miR-433-3p
- hsa-miR-548aj-3p
- hsa-miR-513a-5p
- hsa-miR-4471
- hsa-miR-362-3p
- hsa-miR-548h-3p
- hsa-miR-6870-5p
- hsa-let-7b-5p
- hsa-miR-548z
- hsa-miR-15b-5p
- hsa-miR-4764-3p
- hsa-miR-5010-5p
- hsa-miR-7845-5p
- hsa-miR-615-3p
- hsa-miR-4665-5p
- hsa-miR-4703-5p
- hsa-miR-22-3p
- hsa-miR-622
- hsa-miR-6880-5p
- hsa-miR-7109-5p
- hsa-miR-5093
- hsa-miR-651-5p
- hsa-miR-1827
- hsa-miR-19a-3p
- hsa-miR-19b-3p
- hsa-miR-450b-5p
- hsa-miR-548aq-3p
- hsa-miR-548j-3p
- hsa-miR-548t-3p
- hsa-miR-195-5p
- hsa-miR-16-5p
- hsa-miR-4270
- hsa-miR-424-5p
- hsa-miR-664a-3p
- hsa-miR-6802-5p
- hsa-miR-93-3p
- hsa-miR-4645-3p
- hsa-miR-4462
- hsa-miR-1247-3p
- hsa-miR-548aa
- hsa-miR-1257
- hsa-miR-302f
- hsa-miR-146a-5p
- hsa-miR-4799-5p
- hsa-miR-18a-5p
- hsa-miR-8060
- hsa-miR-885-5p
- hsa-miR-548l
- hsa-miR-4441
- hsa-miR-4649-3p
- hsa-miR-548x-3p
- hsa-miR-4308
- hsa-miR-328-3p
- hsa-miR-4715-3p
- hsa-miR-374a-5p
- hsa-miR-7153-5p
- hsa-miR-625-5p
- hsa-miR-219b-3p
- hsa-miR-4699-3p
- hsa-miR-27a-3p
- hsa-miR-1910-3p
- hsa-miR-4525
- hsa-miR-6800-5p
- hsa-miR-5698
- hsa-miR-4443
- hsa-miR-26a-5p
- hsa-miR-4733-3p
- hsa-miR-510-5p
- hsa-miR-6851-5p
- hsa-miR-548am-3p
- hsa-miR-6754-5p
- hsa-miR-6750-3p
- hsa-miR-511-3p
- hsa-miR-6509-5p
- hsa-miR-548d-3p
- hsa-miR-7154-5p
- hsa-miR-370-5p
- hsa-miR-8059
- hsa-miR-6838-5p
- hsa-miR-6751-5p
- hsa-miR-4723-5p
- hsa-miR-589-5p
- hsa-miR-650
- hsa-miR-6803-5p
- hsa-miR-7111-5p
- hsa-miR-30b-5p
- hsa-miR-875-3p
- hsa-miR-504-5p
- hsa-miR-3612
